Organism: Homo sapiens
Source: CellMarker 2.0
Tissue: Spleen
Condition: normal

Marker genes (6):
- GATA2 (GATA binding protein 2): experiment (PMID 34872616)
- AVP (arginine vasopressin): experiment (PMID 34872616)
- GSTM3 (glutathione S-transferase mu 3): experiment (PMID 34872616)
- BCL11A (BCL11 transcription factor A): experiment (PMID 34872616)
- LRRC75A (leucine rich repeat containing 75A): experiment (PMID 34872616)
- AREG (amphiregulin): experiment (PMID 34872616)

Cell type: Hematopoietic stem cell, Spleen
Cell Ontology: CL:0000037
Papers: geneBasis: an iterative approach for unsupervised selection of targeted gene panels from scRNA-seq. Genome biology 2021 (PMID 34872616)
